# hemochromatosis type 4

Organism: Homo sapiens
Source: GenCC gene-disease validity submissions

Genes (1):
- SLC40A1 (solute carrier family 40 member 1): definitive (autosomal dominant, Ambry Genetics); strong (autosomal dominant, Genomics England PanelApp); strong (autosomal dominant, Labcorp Genetics (formerly Invitae)) PMID:3662903 PMID:10471458; strong (autosomal dominant, PanelApp Australia) PMID:11431687 PMID:11518736; 4 more

Identifier: MONDO:0011631
